Kinase: SRPK1 (SRSF protein kinase 1)
Species: Homo sapiens
Database: KEA3, STRING.bind library
Content: physical partners from STRING

Interacting proteins (21):
SRPK3, EIF4A3, U2AF1, PNN, LBX1, SRSF2, SRSF1, FERMT1, ACIN1, LUC7L, SRRM2, SAFB, THRAP3, PHLPP1, DROSHA, RBM39, HNRNPC, SON, LUC7L2, RRM2, PCBP1
